# pde4b

Organism: Homo sapiens
Source: Harmonizome dataset GeneRIF Biological Term Annotations
Set type: biological term
Association: gene-biological term associations from literature-supported statements describing functions of genes
Measurement: association by literature curation

phosphodiesterase 4B, cAMP-specific. This gene is a member of the type IV, cyclic AMP (cAMP)-specific, cyclic nucleotide phosphodiesterase (PDE) family. The encoded protein regulates the cellular concentrations of cyclic nucleotides and thereby play a role in signal transduction. Altered activity of this protein has been associated with schizophrenia and bipolar affective disorder. Alternative splicing and the use of alternative promoters results in multiple transcript variants encoding different isoforms. [provided by RefSeq, Jul 2014] (NCBI Entrez Gene Database, 5142)

Genes (17):
- BTG2 (BTG anti-proliferation factor 2)
- CEBPD (CCAAT enhancer binding protein delta)
- COMT (catechol-O-methyltransferase)
- DISC1 (DISC1 scaffold protein)
- DRD2 (dopamine receptor D2)
- DUSP1 (dual specificity phosphatase 1)
- FEZ1 (fasciculation and elongation protein zeta 1)
- GADD45A (growth arrest and DNA damage inducible alpha)
- GSK3B (glycogen synthase kinase 3 beta)
- MUC5AC (mucin 5AC, oligomeric mucus/gel-forming)
- NDE1 (nudE neurodevelopment protein 1)
- NDEL1 (nudE neurodevelopment protein 1 like 1)
- PDE4B (phosphodiesterase 4B)
- PDE4D (phosphodiesterase 4D)
- PRSS16 (serine protease 16)
- TOB1 (transducer of ERBB2, 1)
- ZNF804A (zinc finger protein 804A)
